Organism: Homo sapiens
Source: DisGeNET, all sources
Class: Disease or Syndrome

Score 0.3 or more (7):
PKD2, PKD1, MYC, PPARG, GANAB, BRD4, ANKS6

Score below 0.1, mostly text-mined (8):
- PKD2L1 (polycystin 2 like 1, transient receptor potential cation channel)
- SLC17A1 (solute carrier family 17 member 1)
- HNF1B (HNF1 homeobox B)
- SOCS3 (suppressor of cytokine signaling 3)
- CD274 (CD274 molecule)
- SLC2A9 (solute carrier family 2 member 9)
- SLC16A9 (solute carrier family 16 member 9)
- MIR106B (microRNA 106b)

Disease: Polycystic kidney disease, type 2
UMLS: C2751306
